Organism: Homo sapiens
Source: miEAA, GO Annotations indirect mature

microRNAs (90):
- hsa-let-7a-2-3p
- hsa-let-7c-3p
- hsa-let-7g-3p
- hsa-miR-1-3p
- hsa-miR-103a-3p
- hsa-miR-103b
- hsa-miR-107
- hsa-miR-1206
- hsa-miR-134-5p
- hsa-miR-137-3p
- hsa-miR-143-3p
- hsa-miR-155-5p
- hsa-miR-15a-5p
- hsa-miR-15b-5p
- hsa-miR-16-5p
- hsa-miR-1910-3p
- hsa-miR-195-5p
- hsa-miR-200b-3p
- hsa-miR-200c-3p
- hsa-miR-203a-3p
- hsa-miR-205-5p
- hsa-miR-2054
- hsa-miR-21-5p
- hsa-miR-224-3p
- hsa-miR-24-3p
- hsa-miR-25-3p
- hsa-miR-296-3p
- hsa-miR-3118
- hsa-miR-3129-3p
- hsa-miR-3140-5p
- hsa-miR-3187-3p
- hsa-miR-32-5p
- hsa-miR-3201
- hsa-miR-335-5p
- hsa-miR-33a-5p
- hsa-miR-3614-3p
- hsa-miR-363-3p
- hsa-miR-3646
- hsa-miR-367-3p
- hsa-miR-369-3p
- hsa-miR-3714
- hsa-miR-374a-5p
- hsa-miR-374b-5p
- hsa-miR-376a-3p
- hsa-miR-376b-3p
- hsa-miR-424-5p
- hsa-miR-429
- hsa-miR-4310
- hsa-miR-452-5p
- hsa-miR-4524a-5p
- hsa-miR-4524b-5p
- hsa-miR-4529-5p
- hsa-miR-4662a-5p
- hsa-miR-4676-3p
- hsa-miR-4694-3p
- hsa-miR-4716-5p
- hsa-miR-4729
- hsa-miR-4766-5p
- hsa-miR-4790-3p
- hsa-miR-4791
- hsa-miR-4803
- hsa-miR-493-5p
- hsa-miR-497-5p
- hsa-miR-503-5p
- hsa-miR-513b-5p
- hsa-miR-522-3p
- hsa-miR-539-5p
- hsa-miR-548an
- hsa-miR-548at-5p
- hsa-miR-548az-5p
- hsa-miR-548c-3p
- hsa-miR-548n
- hsa-miR-548t-5p
- hsa-miR-5583-5p
- hsa-miR-5692a
- hsa-miR-5692b
- hsa-miR-5692c
- hsa-miR-580-3p
- hsa-miR-646
- hsa-miR-6511a-5p
- hsa-miR-6838-5p
- hsa-miR-6853-3p
- hsa-miR-7157-5p
- hsa-miR-744-5p
- hsa-miR-8084
- hsa-miR-892c-3p
- hsa-miR-9-5p
- hsa-miR-92a-3p
- hsa-miR-92b-3p
- hsa-miR-943

microRNA set: negative regulation of cyclic-nucleotide phosphodiesterase activity (GO:0051344)
